Monocytosis
Homo sapiens, Rat Genome Database disease ontology annotations

An abnormal increase in the number of monocytes in the circulating blood. [Merriam-Webster]

Identifier: DOID:9004473
Parent terms: is a Leukocytosis
Evidence codes: IAGP association of genotype and phenotype; ISO sequence orthology

Genes annotated directly (2):
- SLC35A2 (solute carrier family 35 member A2): IAGP from ClinVar PMID:25741868
- TET2 (tet methylcytosine dioxygenase 2): ISO PMID:24218139
